resistance to chemicals: decreased (barban)
Saccharomyces cerevisiae S288C, Saccharomyces Genome Database phenotype annotations

Parent terms: is a resistance to chemicals: decreased

Genes whose perturbation gives this phenotype (4):
- PDR18 (ATP-binding cassette multidrug transporter PDR18): null, classical genetics PMID:21831043
- QDR1 (multidrug transporter): null, classical genetics PMID:15215105; null, classical genetics PMID:15649438
- QDR2 (cation transporter): null, classical genetics PMID:15215105; null, classical genetics PMID:15649438
- QDR3 (Qdr3p): null, classical genetics PMID:15649438
